Organism: Mus musculus (genes given as human orthologs)
Source: Harmonizome dataset MPO Gene-Phenotype Associations
Set type: phenotype
Association: gene-phenotype associations from phenotyping studies of knockout mice
Measurement: association by various assays depending on phenotype

Genes (11):
- BRAF (B-Raf proto-oncogene, serine/threonine kinase)
- CDKN2C (cyclin dependent kinase inhibitor 2C)
- DKC1 (dyskerin pseudouridine synthase 1)
- HMGN1 (high mobility group nucleosome binding domain 1)
- INHA (inhibin subunit alpha)
- MEN1 (menin 1)
- NF1 (neurofibromin 1)
- PTEN (phosphatase and tensin homolog)
- RB1 (RB transcriptional corepressor 1)
- RET (ret proto-oncogene)
- SPTBN1 (spectrin beta, non-erythrocytic 1)

Gene list: increased adrenal gland tumor incidence
greater than the expected number of neoplams in the adrenal gland occurring in a specific population in a given time period (Mammalian Phenotype Ontology, MP_0002031)
Link: http://www.informatics.jax.org/searches/Phat.cgi?id=MP:0002031
